Transcription factor: LHX2 (LIM homeobox 2)
Species: Homo sapiens
Database: TFLink, small-scale evidence

Targets (4):
- PBX1 (PBX homeobox 1): chromatin immunoprecipitation assay, inferred by curator [GTRD, TRRUST]; PMID 22535646, 29087512, 27924024
- POU1F1 (POU class 1 homeobox 1): inferred by curator [TRRUST]; PMID 22535646, 29087512
- PRL (prolactin): inferred by curator [TRRUST]; PMID 22535646, 29087512
- TSHB (thyroid stimulating hormone subunit beta): inferred by curator [TRRUST]; PMID 22535646, 29087512
